RADIL (Homo sapiens): relations recorded in MSigDB transcription factor motif sets

RADIL has its expression controlled by ESRRA; MYOD1; PAX4; SOX9; TAL1; TCF3; TEAD1.